Organism: Mus musculus
Source: miEAA, NPInter precursor

microRNAs (1):
- mmu-mir-212

microRNA set: NONMMUG020072
